Phenotype: chemical compound accumulation: increased (phytoceramide)
Species: Candida albicans SC5314
Database: Candida Genome Database phenotype annotations
Parent terms: is a chemical compound accumulation: increased

Genes whose perturbation gives this phenotype (1):
- CRG1 (Crg1p): null, haploid, classical genetics PMID:24083538
